microRNA set: detection of biotic stimulus
Species: Homo sapiens
Database: miEAA, miRPathDB GO Biological process mature

microRNAs (2):
- hsa-miR-223-3p
- hsa-miR-146a-5p
